Set: TG(20:3n6/20:4(8Z,11Z,14Z,17Z)/22:5(7Z,10Z,13Z,16Z,19Z))
Species: Homo sapiens
Database: Harmonizome dataset HMDB Metabolites of Enzymes
Link: http://www.hmdb.ca/metabolites/HMDB53962
Set type: metabolite
Association: protein-metabolite associations by manual literature curation
Measurement: association by literature curation

Genes (34):
- APOA1 (apolipoprotein A1)
- APOA4 (apolipoprotein A4)
- APOA5 (apolipoprotein A5)
- APOB (apolipoprotein B)
- APOC3 (apolipoprotein C3)
- APOE (apolipoprotein E)
- CD36 (CD36 molecule (CD36 blood group))
- CEL (carboxyl ester lipase)
- CES1 (carboxylesterase 1)
- CETP (cholesteryl ester transfer protein)
- CPT1A (carnitine palmitoyltransferase 1A)
- CPT1B (carnitine palmitoyltransferase 1B)
- CPT2 (carnitine palmitoyltransferase 2)
- DGAT1 (diacylglycerol O-acyltransferase 1)
- DGAT2 (diacylglycerol O-acyltransferase 2)
- LIPA (lipase A, lysosomal acid type)
- LIPC (lipase C, hepatic type)
- LIPE (lipase E, hormone sensitive type)
- LIPF (lipase F, gastric type)
- LIPG (lipase G, endothelial type)
- LPL (lipoprotein lipase)
- MGLL (monoglyceride lipase)
- MOGAT1 (monoacylglycerol O-acyltransferase 1)
- MOGAT2 (monoacylglycerol O-acyltransferase 2)
- MOGAT3 (monoacylglycerol O-acyltransferase 3)
- MTTP (microsomal triglyceride transfer protein)
- P4HB (prolyl 4-hydroxylase subunit beta)
- PLB1 (phospholipase B1)
- PNLIP (pancreatic lipase)
- PNLIPRP1 (pancreatic lipase related protein 1)
- PNLIPRP2 (pancreatic lipase related protein 2 (gene/pseudogene))
- PNPLA3 (patatin like domain 3, 1-acylglycerol-3-phosphate O-acyltransferase)
- PNPLA4 (patatin like domain 4, phospholipase and triacylglycerol lipase)
- SLC27A1 (solute carrier family 27 member 1)
